Set: GOBP_PROTON_TRANSPORTING_V_TYPE_ATPASE_COMPLEX_ASSEMBLY
Species: Homo sapiens
Database: MSigDB 2026.2.Hs, GO biological process
Description: proton-transporting V-type ATPase complex assembly
Exact source: GO:0070070

Members (10):
ATP6V1B1, DMXL2, PIP4P1, TM9SF4, VMA21, VMA12, DMXL1, ALDOB, TMEM9, VMA22
